Set: PMC7426400-Data Sheet 1.docx-15-ATF2 ATF2
Species: Homo sapiens
Database: Enrichr library Rummagene transcription factors
Study: PMC7426400
Set type: gene sets mined from supplementary tables of open-access papers
Resource: https://rummagene.com/

Genes (9):
- CREBBP (CREB binding lysine acetyltransferase)
- TEAD4 (TEA domain transcription factor 4)
- HCFC1 (host cell factor C1)
- FOXA1 (forkhead box A1)
- NRF1 (nuclear respiratory factor 1)
- JUND (JunD proto-oncogene, AP-1 transcription factor subunit)
- STAT3 (signal transducer and activator of transcription 3)
- SMARCB1 (SWI/SNF related BAF chromatin remodeling complex subunit B1)
- ELK1 (ETS transcription factor ELK1)
